urate catabolic process
Candida albicans SC5314, Gene Ontology annotations

The chemical reactions and pathways resulting in the breakdown of urate, the anion of uric acid, 2,6,8-trioxypurine.

Identifier: GO:0019628
Synonyms: urate breakdown; urate catabolism; urate degradation; uric acid catabolic process
Parent terms: is a small molecule catabolic process; is a urate metabolic process; is a purine-containing compound catabolic process
Aspect: biological process
Evidence codes: IBA biological aspect of ancestor

Genes annotated directly (1):
- CAALFM_C200180CA (uncharacterized protein): involved in, IBA
